regulation of asymmetric cell division (GO:0009786)
Caenorhabditis elegans, WormEnrichr library GO Biological Process AutoRIF

Set type: genes linked to the term through PubMed papers that mention both

Genes (129):
- tcc-1 (Ribosome-binding protein 1)
- rab-3 (Ras-related protein Rab-3)
- tir-1 (ADP-ribosyl cyclase/cyclic ADP-ribose hydrolase;NAD(+) hydrolase tir-1;Sterile alpha and TIR motif-containing protein 1)
- rsa-2 (Regulator of spindle assembly protein 2)
- cav-2 (Caveolin-2)
- mom-4 (Mitogen-activated protein kinase kinase kinase mom-4)
- nsy-4 (Clc-like protein)
- ngn-1 (Helix-loop-helix protein ngn-1)
- bar-1 (Beta-catenin/armadillo-related protein 1)
- ham-1 (Stork-head box protein ham-1)
- dcn-1 (Defective in cullin neddylation protein 1)
- ceh-34 (Homeobox protein ceh-34)
- egl-27 (Egg-laying defective protein 27;GATA-type domain-containing protein)
- F46C5.9 (WD_REPEATS_REGION domain-containing protein)
- lin-12 (lin-12/Notch intracellular domain)
- gpb-1 (Guanine nucleotide-binding protein subunit beta-1;WD_REPEATS_REGION domain-containing protein)
- lin-11 (Protein lin-11)
- dpy-22 (Mediator of RNA polymerase II transcription subunit 12)
- mes-4 (Histone-lysine N-methyltransferase mes-4)
- mcm-5 (DNA replication licensing factor mcm-5)
- gpa-16 (Guanine nucleotide-binding protein alpha-16 subunit)
- kin-19 (Casein kinase I isoform alpha)
- bkip-1 (BK channel Interacting Protein)
- let-711 (CCR4-NOT transcription complex subunit let-711)
- let-19 (Mediator of RNA polymerase II transcription subunit 13)
- slo-2 (RCK N-terminal domain-containing protein)
- unc-73 (CRAL-TRIO domain-containing protein;DH domain-containing protein;Rho guanine nucleotide exchange factor 26;Triple functional domain protein)
- jamp-1 (JNK1/MAPK8-associated membrane protein homolog)
- mec-3 (Mechanosensory protein 3)
- mom-5 (Protein mom-5)
- ani-1 (Anillin-like protein 1)
- unc-53 (Adapter protein unc-53;Calponin-homology (CH) domain-containing protein)
- mex-5 (Zinc finger protein mex-5)
- let-502 (Rho-associated protein kinase let-502)
- pos-1 (RNA-binding protein pos-1)
- spk-1 (Serine/threonine-protein kinase spk-1)
- egl-44 (TEA domain-containing protein;Transcription enhancer factor-like protein egl-44)
- mbk-2 (Dual specificity tyrosine-phosphorylation-regulated kinase mbk-2)
- nsy-1 (Mitogen-activated protein kinase kinase kinase nsy-1;mitogen-activated protein kinase kinase kinase)
- mes-1 (Protein mes-1)
- xpo-1 (Exportin-1 C-terminal domain-containing protein;Importin N-terminal domain-containing protein)
- let-99 (Protein let-99)
- let-754 (Adenylate kinase)
- pig-1 (Maternal embryonic leucine zipper kinase)
- lin-44 (Abnormal cell lineage protein 44)
- lin-14 (Protein lin-14)
- mig-1 (Frizzled-4)
- unc-86 (Transcription factor unc-86)
- eya-1 (Protein phosphatase eya-1)
- gpr-1 (G-protein regulator 1)
- cwn-1 (Protein Wnt-1)
- lin-32 (Protein lin-32)
- gpr-2 (G-protein regulator 2)
- ftt-2 (14-3-3 domain-containing protein;14-3-3-like protein 2)
- ceh-36 (Homeobox protein ceh-36)
- gsk-3 (Glycogen synthase kinase-3)
- pry-1 (Axin-like protein pry-1)
- lrr-1 (PIF1/LRR1 pleckstrin homology domain-containing protein)
- lin-46 (MoeA N-terminal and linker domain-containing protein)
- spe-5 (V-type proton ATPase subunit B 2)
- glp-4 (Valine--tRNA ligase)
- egl-46 (Transcription factor egl-46)
- end-1 (GATA-type domain-containing protein)
- egl-20 (Protein Wnt)
- ced-3 (Cell death protein 3 subunit p17)
- spi-1 (Serine protease inhibitor 1 protein)
- lin-26 (Transcription factor lin-26)
- tofu-6 (Embryonic developmental protein tofu-6)
- lit-1 (Serine/threonine kinase NLK)
- par-1 (Serine/threonine-protein kinase par-1)
- egl-1 (Programmed cell death activator egl-1)
- zyg-9 (Zygote defective protein 9)
- lin-5 (Spindle apparatus protein lin-5)
- pkc-3 (Protein kinase C-like 3)
- cki-1 (Cyclin-dependent kinase inhibitor 1)
- mig-5 (Segment polarity protein dishevelled homolog mig-5)
- ccr-4 (poly(A)-specific ribonuclease)
- cdc-42 (Cell division control protein 42 homolog)
- unc-40 (Netrin receptor unc-40)
- glp-1 (glp-1/Notch intracellular domain)
- spd-5 (Spindle-defective protein 5)
- dnc-1 (Dynactin subunit 1;Dynein associated protein domain-containing protein)
- zyg-8 (Serine/threonine-protein kinase zyg-8)
- pop-1 (Protein pop-1)
- mdt-6 (Mediator of RNA polymerase II transcription subunit 6)
- ceh-22 (Homeobox domain-containing protein;Homeobox protein ceh-22)
- cav-1 (Caveolin;Caveolin-1)
- nos-3 (Nanos-type domain-containing protein)
- dsh-2 (DiSHevelled related)
- cdk-2 (Cyclin-dependent kinase 2;cyclin-dependent kinase)
- fozi-1 (Formin-homology and zinc finger domains protein 1)
- rec-8 (Meiotic recombination protein rec-8)
- end-3 (GATA-type domain-containing protein)
- dli-1 (Dynein light intermediate chain)
- par-3 (PDZ domain-containing protein;Partitioning defective protein 3)
- div-1 (DNA polymerase alpha subunit B)
- spd-2 (Spindle-defective protein 2)
- lin-17 (Frizzled-4)
- pie-1 (Pharynx and intestine in excess protein 1)
- apr-1 (Adenomatous polyposis coli protein;Adenomatous polyposis coli protein-related protein 1)
- egl-19 (Voltage-dependent L-type calcium channel subunit alpha)
- unc-11 (Phosphatidylinositol-binding clathrin assembly protein unc-11)
- cfz-2 (Frizzled-2)
- unc-116 (Kinesin heavy chain)
- skn-1 (BZIP domain-containing protein;Protein skinhead-1)
- wrm-1 (Armadillo repeat-containing protein wrm-1)
- vab-3 (Paired box protein 6 homolog)
- cye-1 (G1/S-specific cyclin-E)
- ags-3 (Activator of G protein signaling;TPR_REGION domain-containing protein;Tetratricopeptide repeat protein 28)
- par-5 (14-3-3 domain-containing protein;14-3-3-like protein 1)
- cyb-3 (G2/mitotic-specific cyclin-B3)
- unc-43 (Calcium/calmodulin-dependent protein kinase II association-domain domain-containing protein;Calcium/calmodulin-dependent protein kinase type II)
- unc-2 (Voltage-dependent calcium channel type A subunit alpha-1)
- plk-1 (Serine/threonine-protein kinase plk-1)
- ppk-1 (PIPK domain-containing protein)
- csnk-1 (Casein kinase I gamma)
- inx-19 (Innexin-19)
- lin-22 (Helix-loop-helix protein lin-22)
- mab-5 (Homeobox protein mab-5)
- egl-5 (Homeobox protein egl-5)
- ric-8 (Chaperone ric-8;Synembryn;Synembryn-A)
- zen-4 (Kinesin-like protein)
- dyn-1 (Dynamin)
- mei-1 (Meiotic spindle formation protein mei-1)
- sys-1 (Beta-catenin homolog sys-1)
- egl-13 (HMG box domain-containing protein;Transcription factor egl-13)
- goa-1 (Guanine nucleotide-binding protein G(o) subunit alpha)
- lin-39 (Homeobox protein lin-39)
- tlp-1 (Zinc finger protein tlp-1)
